Organism: Homo sapiens
Source: Harmonizome dataset Pathway Commons Protein-Protein Interactions
Set type: interacting protein
Association: protein-protein associations from low-throughput or high-throughput protein-protein interaction data
Measurement: association by data aggregation

Genes (751):
CCT4, RNF17, DSP, VPS33A, CDC27, CUL1, BZW1, TUBA3E, TMPO, RFC5, XRCC5, MED12, MAP2K3, NCOR2, CWC15, HSP90B1, CHD8, TPX2, SNRNP70, HNRNPH1, HSPA8, SIN3A, TAF15, POLR3D, EIF3H,
LENG9, GTPBP4, MAGED2, INTS6, SCYL2, SRSF1, SETX, BRD4, HSPA1B, PWP1, EXOC5, NFIC, UBL4A, SSUH2, CDKN1A, ZBTB7C, INTS1, SND1, SMARCC1, ORC3, SYMPK, YY1, ZNF326, CKAP5, CDK12,
SMARCAD1, TWF1, RAD18, MTREX, HLTF, GPS2, STAG2, RPS18, ORC6, MBD3, COPA, TRIM21, EIF3I, SF3B2, CDK2, POLR2A, LMO7, PNN, COPB2, HNRNPK, SEPTIN9, SNRPB2, TUBGCP4, SCRIB, PPFIA1,
HSP90AB1, EIF5B, SLC1A2, SNRPA1, SNW1, SNRPA, RNF130, EIF2B4, RPS25, DNAJC13, POLE, RBM17, TAF5L, DDX41, HBS1L, KIF2C, TAF9, EWSR1, SPTBN1, PSMC5, AURKA, EIF2S2, NF1, EIF3G, EIF4A2,
WRNIP1, APEX1, SEC31B, KIFBP, DDX5, FXR1, ENAH, MCM7, MAD1L1, ARAP1, SMARCD1, NIPBL, HUWE1, MMP16, SRSF2, EIF2D, LDLRAP1, SRSF5, SFPQ, AQR, RANBP2, EIF3E, TUBB4B, NELFB, GSDME,
RUVBL1, FUS, CCT2, MSH6, CDT1, PTBP3, MCM5, NUP107, SEC24C, EPPK1, TAF12, NCOR1, GEMIN6, DDX6, UNC45A, EIF3B, WIZ, POLE2, DPF2, ANAPC1, DDX39A, MACF1, CBX5, SMARCA2, RANGAP1,
MYH9, ZC3HC1, BRCA1, RPL13, HNRNPM, FHOD1, CNOT10, CPSF2, GAPDH, THRAP3, SREK1, RPA1, AFG2B, PRPF3, COPG2, ATRX, CLP1, EXOC2, RBM39, HDLBP, ECT2, BRD8, CCT5, TLN1, DOCK8,
HSP90AA1, TRIP13, CLASP1, WDR33, PKP3, PELP1, GULP1, RPS6KA4, FIP1L1, VIM, CPSF4, AFG2A, SEC23B, GNB3, IPO9, SEC23A, SNRPD1, SRP72, RBM15, SRRM1, NR2F6, SPTAN1, PARVB, SFI1, STAT3,
LRRC1, MED12L, U2AF1, LMNA, ARGLU1, YBX3, KPNA2, CPSF3, CDC73, SMARCB1, PELO, STK24, RNF32-DT, ANAPC7, HNRNPR, PRCC, WAPL, U2AF2, CHD7, TSG101, TRIP12, SENP3, RPS14, SRSF7, BCL7C,
MAP2K4, GATAD2B, EXOC3, ABCF1, YEATS4, UBE2S, HIRA, HAUS7, SPEN, GTF3C4, FZR1, MORF4L1, UCHL5, SYNCRIP, SQSTM1, RBM45, HDAC1, CDC23, CHEK1, HTATSF1, KTI12, CARD10, ORC1, PCF11, THOC1,
CSTF3, MCM3, SEH1L, HNRNPA1, PRIM2, API5, PSMD1, PRP4K, MATR3, TUFM, GCN1, GEMIN4, HNRNPF, ELAVL1, HSPD1, TRRAP, RPLP0, MCM8, NFKB2, DRG1, PABPC1, POLR3E, ANLN, IPO7, RAE1,
CCL2, U2SURP, NBN, BRD2, MLH1, EXOSC10, ATR, PDCD6IP, DDX17, RPL19, RBBP5, PTBP1, TUBB, PICALM, NSUN5, CNOT3, CDK3, PSMD2, TLN2, CCT6A, POGZ, NIBAN2, MCM4, CTNND1, BUB3,
EIF3L, SF3B1, PPP2R1A, RFC3, VPS36, NONO, SF3B4, RBM10, UBE2M, ORC5, RING1, DTYMK, ELP1, ANXA7, ACTR1A, DHX8, RXRB, TUBGCP2, RPL31, EXOC1, BABAM1, DOCK2, EIF4A3, ERCC6L, CHD1L,
LUC7L2, BUB1, GTF3C3, DDX42, ETF1, SRSF3, MCM10, CDC16, ARF4, MARK2, HELLS, FASN, ARID1A, EBNA1BP2, SHC1, ACIN1, EIF2S3, DOCK1, UPF1, DDX3X, INTS8, ANXA11, POLA2, HNRNPC, UPF2,
DYNC1LI2, TRUB1, COPS6, NRG1, CHD3, PDLIM7, SNX12, CDKN2AIP, DHX15, CCT8, MAP2K2, CDC5L, SNRPD3, RTCB, ABCF3, FAF1, SUPT16H, ITPK1, PSMC3, EIF2S1, PSMD12, ERAL1, NUF2, SF3B3, MED16,
KAT7, USO1, PSMD11, LRRC47, PARVA, CCNT1, UMPS, CCNA2, SRP19, MED4, CCT3, PSMD13, PRKDC, TANC2, GSPT1, TERF1, HIP1R, RNF8, BTAF1, ILK, BID, ACTR2, DDX47, HNRNPD, RBM14,
KPNA1, PSMC4, MCM2, VPS33B, SART1, AHNAK, RFC2, NUDC, PCBP2, DNM1L, RUVBL2, NUP153, GTPBP1, PARP4, CPSF7, INTS13, RAD50, DDX1, DEPDC7, PIK3R4, USP48, DBF4, ARF5, TUBA1C, GTF3C5,
SRP54, RPS3, G3BP2, PFKM, TPR, GOLGB1, RAVER1, FEN1, MRE11, WDR18, NCAPG, BLM, MTA3, BCLAF1, OXSR1, PPM1D, RFC4, MLKL, KDM1A, TRIM28, SEPTIN7, ATRIP, NUP37, SUMO2, ARHGEF2,
VPS51, METTL13, PLRG1, PSMD3, LRRC40, FANCD2, PSMC6, ELF2, RPL22, NR2C2, SRRM2, CNOT12, GNA14, RPS6KB2, MYO15B, USP24, RIOK1, VASP, BRIX1, MTA2, HIC2, LRWD1, ROCK2, ETV6, ILF2,
SUGT1, PKN2, CDC7, DDX19B, DDX21, HSPA6, CLINT1, POLA1, SNRNP40, DDX23, AP3B1, MAP2K7, SMN2, DDX46, HNRNPAB, CHD4, YLPM1, CPSF1, YWHAE, TUBB1, PPP1CA, CNOT1, AKAP8, RBBP7, CDK9,
PFKP, TNFAIP2, CDC6, EIF4A1, PSMC1, RPL4, WDR5, DIDO1, DHX9, CDC45, XRCC6, BCAS2, JMY, PBRM1, MYBBP1A, EHD4, PUF60, PPP2R1B, SUPV3L1, NUCLEOLIN, YTHDC2, HMGA1, PHGDH, CDK1, NUCKS1,
RPL12, MCM6, ERCC1, GTF3C2, AP1B1, INTS3, TRAP1, IK, ZNF638, PLK1, COPS5, DDX19A, MPP2, NACC1, MSH2, SNX2, EPB41L3, IPO5, FUBP1, KIF4A, PRPF8, HNRNPA0, BUB1B, CTTN, KNL1,
EPS8L2, MORF4L2, EEF2, EXOSC6, PTBP2, RIF1, OLA1, EDC4, RFX5, GTF2I, SUMO1, COPB1, TMOD3, PRKAG1, UBA5, DOCK5, LAS1L, HDAC2, NUP93, ADNP, RFX1, PUM2, CHERP, TUBA4A, CCNA1,
PSMC2, SMCHD1, NDC80, POLD1, XPO5, RBMX, SMARCC2, SNRNP200, SMC3, KMT2D, TBL1XR1, GMPS, RPS13, USP39, PUM1, PRPF40A, TUBG1, NSF, ANAPC2, TRMT1L, MELK, MAGEE2, RPL7A, PURA, NR2F2,
CCNB1, RALY, USP10, THOC2, GTF3C1, ARFGEF2, SCAF8, RBM4, CCT7, BZW2, PAK1, THAP1, HNRNPA3, NELFCD, COPS3, SRSF11, TUBB3, FANCI, TOX4, PRIM1, SRP68, COPG1, RPA2, DIAPH3, ACTL6A,
TAOK1, SNRPE, DYNC1H1, SMARCE1, PLEC, MAP7, SRSF6, DNAJA1, EEFSEC, RPL23A, RACGAP1, TIAL1, CAPG, LIMS1, DCTN1, ARCN1, HSPB1, PCNT, SMC2, DDB1, KIF11, STAG1, SNUPN, NUP155, DIAPH1,
RPL8, MVP, INTS12, PCBP1, POLR1C, TNPO1, SHOC2, NAT10, ACTB, FERMT1, RCOR1, SRSF4, ILF3, CDC20, SMC4, CAPZA1, SF3A1, HNRNPA2B1, HSPA12A, NOLC1, CTNNA1, DYNC1LI1, DNM2, SNAPC4, SHROOM3,
HNRNPU, EXOC7, APBB1IP, PRPF19, IQGAP1, HSPA5, ARFIP1, XRN2, RPL36, GNAS, EFTUD2, MDN1, RNF2, RPS19, TCP1, AURKB, KIF27, EHMT1, CSK, RPL24, RAD21, BRD7, EHD1, DMAP1, EEF1A1,
NCAPH, VRK1, EP300, SF3A2, GATAD2A, CPNE3, TERF2, KIF21A, RB1, TARDBP, PRPF6, UBE2N, NCAPD2, CAND1, CDKN1B, PAXIP1, DCTN2, RBM7, EXOC4, FYTTD1, UBN1, PABPN1, ARHGEF1, RBBP4, PARP1,
SF3A3, EIF4G2, KHDRBS1, CSE1L, UBE2Q1, PSTPIP2, TTK, STAB1, RPL3, XPO6, NPM1, PAK4, KPNB1, SMARCA5, KANSL1, POLR2E, BAZ1A, ATM, SHMT2, ORC4, TUBGCP3, TERF2IP, SMC1A, NUDT21, UBC,
DDX39B

Gene set: ORC2
origin recognition complex, subunit 2. The origin recognition complex (ORC) is a highly conserved six subunits protein complex essential for the initiation of the DNA replication in eukaryotic cells. Studies in yeast demonstrated that ORC binds specifically to origins of replication and serves as a platform for the assembly of additional initiation factors such as Cdc6 and Mcm proteins. The protein encoded by this gene is a subunit of the ORC complex. This protein forms a core complex with ORC3, -4, and -5. It also interacts with CDC45 and MCM10, which are proteins known to be important for the initiation of DNA replication. This protein has been demonstrated to specifically associate with the origin of replication of Epstein-Barr virus in human cells, and is thought to be required for DNA replication from viral origin of replication. Alternatively spliced transcript variants have been found, one of which is a nonsense-mediated mRNA decay candidate. [provided by RefSeq, Oct 2010] (NCBI Entrez Gene Database, 4999)
Link: http://www.ncbi.nlm.nih.gov/gene/4999
